homotypic cell-cell adhesion
Homo sapiens, Harmonizome dataset GO Biological Process Annotations 2025

The attachment of a cell to a second cell of the identical type via adhesion molecules. (Gene Ontology, GO_0034109)

Link: http://amigo.geneontology.org/amigo/term/GO:0034109
Set type: biological process
Association: gene-biological process associations from curated gene annotations
Measurement: association by literature curation

Genes (47):
ACTG1, ACTN1, CD99, CDHR2, CDHR5, CEACAM5, CLIC1, CSRP1, CXADR, DSC3, ENTPD1, FERMT3, FGA, FGB, FGG, FIBP, FLNA, GATA1, GNAS, HBB, HSPB1, ILK, ITGB3, MEGF10, MEGF11,
METAP1, MIPEP, MYH9, MYL12A, MYL9, P2RY12, PDGFRA, PIK3CB, PIK3CG, PLEK, POTEF, PPIA, RAP2B, SLC6A4, STXBP1, STXBP3, TJP2, TLN1, TYRO3, UBASH3B, VCL, XG
